Organism: Drosophila melanogaster
Source: Gene Ontology annotations
Aspect: biological process
Evidence codes: IMP mutant phenotype

Genes annotated directly (2):
- Dref (DNA replication-related element factor): involved in, IMP PMID:17535248
- sesB (stress-sensitive B): involved in, IMP PMID:17535248

GO term: regulation of mitochondrial depolarization
Any process that modulates the frequency, rate or extent of the change in the membrane potential of the mitochondria from negative to positive.
Identifier: GO:0051900
Parent terms: is a regulation of membrane depolarization; is a regulation of mitochondrial membrane potential
Regulates: regulates mitochondrial depolarization
